BL448 (PPARGC1A)
Homo sapiens, Harmonizome dataset NURSA Protein Complexes

Set type: protein complex
Association: protein-protein complex associations by identification of protein in complex recovered using IP-MS
Measurement: protein complex by immuno-precipitation followed by mass spectrometry

Genes (154):
BBX, EEF1G, KCNQ1, HCFC1, KLHL7, TRIP13, KHDRBS1, HNRNPM, POLR1B, NAPRT, DDX17, RPS4X, NSF, ERMAP, NUP93, CTNND1, PALMD, NUP107, PDS5A, TUBB7P, DKC1, RPLP2, CCT7, CCT3, CEP170,
CHTF18, HSP90AB1, NUMA1, NMNAT1, EEF1A2, VCL, U2AF1, DSP, PTBP1, ACTL6A, HSPA8, RPL11, RUVBL1, LMNA, HSPA1B, SNW1, MAGED2, UBA5, MSH6, TUBA1C, FNBP4, CPSF7, DPYSL2, RANGAP1, MYH9,
DDX56, CCT2, ABCF3, NOLC1, KIF2C, RPL8, DCD, RPL7, PCBP2, ATP6V1B2, FHL3, SFPQ, MUC5AC, CUL4A, POLR1G, CDC5L, CLASP1, RPS4Y1, SART1, HNRNPA1, HSP90AA1, EIF3C, NOP58, PUF60, DDX3Y,
KIFC1, PRPF6, RPL17, ALDH8A1, MAD1L1, PCBP3, HSPA5, POLR1A, SLC46A3, POLR2E, PSMC5, VIM, TOP2A, KIF13A, TUBB6, SF3A1, CCAR2, TUBB4B, EFTUD2, PCBP1, MBL2, EIF4A3, EEF1A1, DDX46, KPNB1,
RUVBL2, TUBB, ELOA, PDXDC1, HSPA6, SIPA1, MATR3, HDLBP, ANLN, DHRS1, POLR1E, TUBB2A, TCOF1, TOP1, NDRG1, FLG, RBM15, RBM25, RBM14, SEPTIN9, DDX5, GTF2I, DDX21, HNRNPK, EXOSC4,
RFC3, POLR1C, NOP2, WRNIP1, HSPA2, DNM2, TAF5, TCP1, ACTG1, CUX1, ACTG2, XPO1, CAPG, CLASP2, FLACC1, PARP1, PRPF19, RAVER1, HNRNPU, LDHA, EXOSC6, GATAD2B, PFKP, CRMP1, THAP2,
HSPB1, LIMCH1, RACGAP1, TUBA3E
